# Reduced upper to lower segment ratio

Organism: Homo sapiens
Source: Human Phenotype Ontology gene annotations

Decreased ratio between the upper and the lower segment of the body, where the lower segment is defined as the length between the top of pubic symphysis to floor, and the upper segment is defined as the top of head to top of pubic symphysis. Consider the term Disproportionate tall stature (HP:0001519) if tall stature is also present.

Genes with this phenotype in their diseases (1):
- FBN1 (fibrillin 1): Marfan syndrome (OMIM:154700, 54/146); ectopia lentis 1, isolated, autosomal dominant (OMIM:129600, 7/37)

Identifier: HP:0012773
Parent terms: is a Abnormal upper to lower segment ratio
